L-lysine transmembrane transporter activity
Homo sapiens, Harmonizome dataset GO Molecular Function Annotations 2025

Catalysis of the transfer of L-lysine from one side of a membrane to the other. L-lysine is 2,6-diaminohexanoic acid. (Gene Ontology, GO_0015189)

Link: http://amigo.geneontology.org/amigo/term/GO:0015189
Set type: molecular function
Association: gene-molecular function associations from curated gene annotations
Measurement: association by literature curation

Genes (8):
- SLC25A15 (solute carrier family 25 member 15)
- SLC25A2 (solute carrier family 25 member 2)
- SLC25A29 (solute carrier family 25 member 29)
- SLC66A1 (solute carrier family 66 member 1)
- SLC7A1 (solute carrier family 7 member 1)
- SLC7A2 (solute carrier family 7 member 2)
- SLC7A3 (solute carrier family 7 member 3)
- SLC7A6 (solute carrier family 7 member 6)
